Organism: Schizosaccharomyces pombe
Source: PomBase single-locus phenotype annotations

Genes whose perturbation gives this phenotype (16):
- tcg1 (single-stranded telomeric-binding protein Tgc1): tcg1delta (deletion, expression microarray) PMID:25375137
- ago1 (argonaute): ago1delta (deletion, quantitative PCR) PMID:39358553
- red1 (protein Red1): red1delta (deletion, expression microarray) PMID:25375137
- pan3 (poly(A)-specific ribonuclease complex subunit Pan3): pan3delta (deletion, expression microarray) PMID:25375137
- dcr1 (dicer): dcr1delta (deletion, quantitative PCR) PMID:39358553
- pdc2 (topoisomerase II-associated deadenylation-dependent mRNA-decapping factor): pdc2delta (deletion, cell growth assay) PMID:28031482
- csx1 (RNA-binding protein Csx1): csx1delta (deletion, expression microarray) PMID:25375137
- rdp1 (RNA-directed RNA polymerase (RDRC) Rdp1): rdp1delta (deletion, quantitative PCR) PMID:39358553
- cid14 (TRAMP complex poly(A) polymerase subunit Cid14): cid14delta (deletion, quantitative PCR) PMID:39358553
- amo1 (nuclear rim protein Amo1): amo1delta (deletion, expression microarray) PMID:25375137
- dis3 (3'-5' exoribonuclease subunit Dis3): dis3-54 (amino_acid_mutation, Not assayed or wild type, quantitative PCR) PMID:39358553
- pab2 (poly(A)-binding protein Pab2): pab2delta (deletion, expression microarray) PMID:25375137; pab2delta (deletion, quantitative PCR) PMID:39358553
- rrp6 (exosome 3'-5' exoribonuclease subunit Rrp6): rrp6delta (deletion, quantitative PCR) PMID:39358553
- mga2 (IPT/TIG ankyrin repeat-containing transcription regulator): mga2delta (deletion, transcript expression level) PMID:39652606
- cut6 (acetyl-CoA/biotin carboxylase): cut6-promoter-mutant (nucleotide_mutation, Not assayed or wild type, transcript expression level) PMID:39652606
- cbf11 (DNA-binding transcription factor, CBF1/Su(H)/LAG-1 family Cbf11): cbf11(DBM) (amino_acid_mutation, Not assayed or wild type, transcript expression level) PMID:38482739; cbf11delta (deletion, transcript expression level) PMID:38482739

Phenotype: increased lncRNA level
A cell phenotype observed in the vegetative growth phase of the life cycle in which the amount of mature long non-coding RNA (lncRNA) measured in a cell is higher than normal.
Identifier: FYPO:0005995
Synonyms: increased lncRNA level during vegetative growth; increased long non-coding RNA level; increased mature lncRNA level
Parent terms: is a increased ncRNA level during vegetative growth
